Compound: IPSAPIRONE
Species: Homo sapiens
Database: DSigDB
Evidence: PubChem bioassay activity

Targets (2):
- HTR1A (5-hydroxytryptamine receptor 1A)
- CYP2C19 (cytochrome P450 family 2 subfamily C member 19): Potency 0.631 uM
